protein demethylation
Escherichia coli K-12, Gene Ontology annotations

The removal of a methyl group, from a protein amino acid. A methyl group is derived from methane by the removal of a hydrogen atom.

Identifier: GO:0006482
Synonyms: protein amino acid demethylation
Parent terms: is a protein dealkylation; is a demethylation
Aspect: biological process
Evidence codes: IMP mutant phenotype

Genes annotated directly (1):
- cheB (protein-glutamate methylesterase/protein glutamine deamidase): acts upstream of or within, IMP PMID:358191
